# sciatic neuropathy

Organism: Drosophila melanogaster
Source: Alliance of Genome Resources disease annotations
Evidence codes: IEA electronic annotation

Disease or damage involving the SCIATIC NERVE, which divides into the PERONEAL NERVE and TIBIAL NERVE (see also PERONEAL NEUROPATHIES and TIBIAL NEUROPATHY). Clinical manifestations may include SCIATICA or pain localized to the hip, PARESIS or PARALYSIS of posterior thigh muscles and muscles innervated by the peroneal and tibial nerves, and sensory loss involving the lateral and posterior thigh, posterior and lateral leg, and sole of the foot. The sciatic nerve may be affected by trauma; ISCHEMIA; COLLAGEN DISEASES; and other conditions. (From Adams et al., Principles of Neurology, 6th ed, p1363)

Associated genes (86):
- AstC-R2 (Allatostatin C receptor 2): marker via orthology, IEA based on Oprl1 (Rno), Oprm1 (Rno)
- Blos2 (Biogenesis of lysosome-related organelles complex 1, subunit 2): implicated via orthology, IEA based on Bloc1s2 (Rno)
- btl (breathless): marker via orthology, IEA based on Fgfr1 (Rno)
- Bx42 (Bx42): implicated via orthology, IEA based on Snw1 (Rno)
- Ca-alpha1D (Ca[2+]-channel protein alpha[[1]] subunit D): marker via orthology, IEA based on Cacna1d (Rno)
- Ca-alpha1T (Ca[2+]-channel protein alpha[[1]] subunit T): marker via orthology, IEA based on Cacna1h (Rno), Cacna1i (Rno)
- cact (cactus): implicated via orthology, IEA based on Nfkbia (Rno)
- CalpA (Calpain-A): marker via orthology, IEA based on Capn1 (Rno), Capn2 (Rno)
- CalpB (Calpain-B): marker via orthology, IEA based on Capn1 (Rno), Capn2 (Rno)
- Cat (Catalase): marker via orthology, IEA based on Cat (Rno)
- CatB (Catalase B): marker via orthology, IEA based on Cat (Rno)
- CG42673 (uncharacterized protein): marker via orthology, IEA based on Nos1ap (Rno)
- CG43366 (uncharacterized protein): implicated via orthology, IEA based on SERPINF1 (Hsa)
- CG7724 (uncharacterized protein): marker via orthology, IEA based on Hsd3b1 (Rno)
- CrebB (Cyclic-AMP response element binding protein B): marker via orthology, IEA based on Creb1 (Rno)
- dap (dacapo): marker via orthology, IEA based on Cdkn1b (Rno)
- Dcp-1 (Death caspase-1): marker via orthology, IEA based on Casp3 (Rno), Casp7 (Rno)
- Decay (Death executioner caspase related to Apopain/Yama): marker via orthology, IEA based on Casp3 (Rno)
- Drice (Death related ICE-like caspase): marker via orthology, IEA based on Casp3 (Rno)
- Dsp1 (Dorsal switch protein 1): implicated via orthology, IEA based on Hmgb1 (Rno)
- fne (found in neurons): marker via orthology, IEA based on Elavl4 (Rno)
- Fur2 (Furin 2): marker via orthology, IEA based on Pcsk5 (Rno)
- Gli (Gliotactin): marker via orthology, IEA based on Nlgn2 (Rno)
- GlnRS (Glutaminyl-tRNA synthetase): marker via orthology, IEA based on Qars1 (Rno)
- gskt (gasket): implicated via orthology, IEA based on Gsk3b (Rno)
- Ho (Heme oxygenase): implicated via orthology, IEA based on Hmox1 (Rno)
- hop (hopscotch): marker via orthology, IEA based on Jak1 (Rno)
- htl (heartless): marker via orthology, IEA based on Fgfr1 (Rno)
- Irk1 (Inwardly rectifying potassium channel 1): marker via orthology, IEA based on Kcnj11 (Rno), Kcnj8 (Rno)
- Jra (Jun-related antigen): marker via orthology, IEA based on Jun (Rno)
- Lamp1 (Lamp1): marker via orthology, IEA based on Lamp2 (Rno)
- LRP1 (LDL receptor protein 1): marker via orthology, IEA based on Lrp1 (Rno) | implicated via orthology, IEA based on LRP1 (Hsa)
- LysRS (Lysyl-tRNA synthetase): marker via orthology, IEA based on Kars1 (Rno)
- Mhc (Myosin heavy chain): marker via orthology, IEA based on Myh4 (Rno)
- mTor (mechanistic Target of rapamycin): implicated via orthology, IEA based on Mtor (Rno)
- nan (nanchung): implicated via orthology, IEA based on Trpv1 (Rno)
- nec (necrotic): implicated via orthology, IEA based on Agt (Rno)
- Nf1 (Neurofibromin 1): marker via orthology, IEA based on Nf1 (Rno)
- Nlg1 (Neuroligin 1): marker via orthology, IEA based on Nlgn2 (Rno), Nlgn3 (Rno)
- Nlg2 (Neuroligin 2): marker via orthology, IEA based on Nlgn2 (Rno), Nlgn3 (Rno)
- Nlg3 (Neuroligin 3): marker via orthology, IEA based on Nlgn2 (Rno), Nlgn3 (Rno)
- Nlg4 (Neuroligin 4): marker via orthology, IEA based on Nlgn3 (Rno)
- Nmdar1 (NMDA receptor 1): marker via orthology, IEA based on Grin1 (Rno)
- Nmdar2 (NMDA receptor 2): marker via orthology, IEA based on Grin2b (Rno)
- Nmnat (Nicotinamide mononucleotide adenylyltransferase): marker via orthology, IEA based on Nmnat1 (Rno)
- para (paralytic): implicated via orthology, IEA based on Scn10a (Rno)
- PCNA (Proliferating cell nuclear antigen): marker via orthology, IEA based on Pcna (Rno)
- PCNA2 (Proliferating cell nuclear antigen 2): marker via orthology, IEA based on Pcna (Rno)
- Polr3I (RNA polymerase III subunit I): marker via orthology, IEA based on Crcp (Rno)
- Psi (P-element somatic inhibitor): marker via orthology, IEA based on Fubp1 (Rno)
- Pu (Punch): marker via orthology, IEA based on Gch1 (Rno)
- Pvr (PDGF- and VEGF-receptor related): marker via orthology, IEA based on Pdgfra (Rno), Pdgfrb (Rno)
- Ran (Ran): implicated via orthology, IEA based on Ran (Rno)
- RanGAP (Ran GTPase activating protein): marker via orthology, IEA based on Rangap1 (Rno)
- Rchy1 (Ring finger and CHY zinc finger domain containing 1): marker via orthology, IEA based on Rchy1 (Rno)
- schlank (schlank): marker via orthology, IEA based on Cers2 (Rno)
- sgg (shaggy): implicated via orthology, IEA based on Gsk3b (Rno)
- Shaw (Shaker cognate w): marker via orthology, IEA based on Kcnc4 (Rno)
- Shawl (Shaw-like): marker via orthology, IEA based on Kcnc4 (Rno)
- Sod1 (Superoxide dismutase 1): implicated via orthology, IEA based on Sod1 (Rno); IEA based on SOD1 (Hsa)
- Sod3 (Superoxide dismutase 3): implicated via orthology, IEA based on Sod1 (Rno); IEA based on SOD1 (Hsa)
- Spn27A (Serpin 27A): implicated via orthology, IEA based on Agt (Rno)
- Spn28B (Serpin 28B): implicated via orthology, IEA based on Agt (Rno)
- Spn28Da (Serpin 28Da): implicated via orthology, IEA based on Agt (Rno)
- Spn28Dc (Serpin 28Dc): implicated via orthology, IEA based on Serpine1 (Rno)
- Spn28F (Serpin 28F): implicated via orthology, IEA based on Agt (Rno)
- Spn31A (Serpin 31A): implicated via orthology, IEA based on Agt (Rno)
- Spn38F (Serpin 38F): implicated via orthology, IEA based on Agt (Rno)
- Spn42Dc (Serpin 42Dc): implicated via orthology, IEA based on Agt (Rno)
- Spn42Dd (Serpin 42Dd): implicated via orthology, IEA based on Agt (Rno)
- Spn43Aa (Serpin 43Aa): implicated via orthology, IEA based on Agt (Rno)
- Spn47C (Serpin 47C): implicated via orthology, IEA based on Agt (Rno)
- Spn53F (Serpin 53F): implicated via orthology, IEA based on Agt (Rno)
- Spn55B (Serpin 55B): implicated via orthology, IEA based on Agt (Rno)
- Spn85F (Serpin 85F): implicated via orthology, IEA based on SERPINF1 (Hsa)
- Spn88Ea (Serpin 88Ea): implicated via orthology, IEA based on Agt (Rno)
- Spn88Eb (Serpin 88Eb): implicated via orthology, IEA based on Agt (Rno)
- srl (spargel): implicated via orthology, IEA based on Ppargc1a (Rno)
- sta (stubarista): marker via orthology, IEA based on Rpsa (Rno)
- Sur (Sulfonylurea receptor): marker via orthology, IEA based on Abcc8 (Rno), Abcc9 (Rno)
- Tehao (tehao): implicated via orthology, IEA based on Tlr4 (Rno)
- Timp (Tissue inhibitor of metalloproteases): marker via orthology, IEA based on Timp3 (Rno)
- Tl (Toll): implicated via orthology, IEA based on Tlr4 (Rno)
- Tollo (tollo): implicated via orthology, IEA based on Tlr4 (Rno)
- VGlut (Vesicular glutamate transporter): marker via orthology, IEA based on Slc17a7 (Rno), Slc17a8 (Rno)
- vn (vein): implicated via orthology, IEA based on Nrg1 (Rno)

Identifier: DOID:11446
Synonyms: Sciatic Nerve Disease; sciatic nerve diseases; Sciatic Nerve Injuries; Sciatic Nerve Injury; Sciatic Nerve Neuralgia-Neuritis; Sciatic Nerve Palsies
Parent terms: is a lesion of sciatic nerve
